Organism: Homo sapiens
Source: miEAA, miRBase Seed family mature

microRNAs (1):
hsa-miR-5584-5p

microRNA set: AGGGAAA
